Single cell expression cluster 49: Apical squamous epithelium - Epithelial barrier & keratinization
Homo sapiens, Human Protein Atlas

Genes (130):
- A2ML1 (alpha-2-macroglobulin like 1)
- ACER1 (alkaline ceramidase 1)
- ACP7 (acid phosphatase 7, tartrate resistant (putative))
- AHNAK (AHNAK nucleoprotein)
- ALOX12 (arachidonate 12-lipoxygenase, 12S type)
- ALOX12B (arachidonate 12-lipoxygenase, 12R type)
- ANXA1 (annexin A1)
- BAIAP2 (BAR/IMD domain containing adaptor protein 2)
- BMAL2 (basic helix-loop-helix ARNT like 2)
- C11orf68 (chromosome 11 open reading frame 68)
- C17orf114 (chromosome 17 open reading frame 114)
- C6orf132 (chromosome 6 open reading frame 132)
- CAMSAP3 (calmodulin regulated spectrin associated protein family member 3)
- CHAC1 (ChaC glutathione specific gamma-glutamylcyclotransferase 1)
- CHMP4C (charged multivesicular body protein 4C)
- CLDN17 (claudin 17)
- CNKSR1 (connector enhancer of kinase suppressor of Ras 1)
- CRISP3 (cysteine rich secretory protein 3)
- CRNN (cornulin)
- CRYBG2 (crystallin beta-gamma domain containing 2)
- DEFB4A (defensin beta 4A)
- DIO2 (iodothyronine deiodinase 2)
- DKK4 (dickkopf Wnt signaling pathway inhibitor 4)
- ENDOU (endonuclease, poly(U) specific)
- ENSG00000286022
- EPS8L2 (EPS8 signaling adaptor L2)
- ESPL1 (extra spindle pole bodies like 1, separase)
- EVPL (envoplakin)
- FLG2 (filaggrin 2)
- FMO2 (flavin containing dimethylaniline monoxygenase 2)
- FUT6 (fucosyltransferase 6)
- GALNT1 (polypeptide N-acetylgalactosaminyltransferase 1)
- GFOD2 (Gfo/Idh/MocA-like oxidoreductase domain containing 2)
- GJB6 (gap junction protein beta 6)
- GRHL1 (grainyhead like transcription factor 1)
- GSDMA (gasdermin A)
- HEBP2 (heme binding protein 2)
- HEPHL1 (hephaestin like 1)
- IGFL1 (IGF like family member 1)
- IL36A (interleukin 36 alpha)
- IL36B (interleukin 36 beta)
- IL38 (interleukin 38)
- JMJD8 (jumonji domain containing 8)
- KIF1C (kinesin family member 1C)
- KLK10 (kallikrein related peptidase 10)
- KLK14 (kallikrein related peptidase 14)
- KRT78 (keratin 78)
- KRT79 (keratin 79)
- KRT80 (keratin 80)
- KRTDAP (keratinocyte differentiation associated protein)
- LCE3A (late cornified envelope 3A)
- LCE3D (late cornified envelope 3D)
- LCE3E (late cornified envelope 3E)
- LIPK (lipase family member K)
- LIPM (lipase family member M)
- LY6G6C (lymphocyte antigen 6 family member G6C)
- LYPD5 (LY6/PLAUR domain containing 5)
- MACO1 (macoilin 1)
- MAP3K9 (mitogen-activated protein kinase kinase kinase 9)
- MGLL (monoglyceride lipase)
- MUC21 (mucin 21, cell surface associated)
- MVK (mevalonate kinase)
- NIBAN2 (niban apoptosis regulator 2)
- NRTN (neurturin)
- NUAK2 (NUAK family kinase 2)
- PAX1 (paired box 1)
- PHLDB3 (pleckstrin homology like domain family B member 3)
- PI3 (peptidase inhibitor 3)
- PINK1 (PTEN induced kinase 1)
- PITX1 (paired like homeodomain 1)
- PLA2G4D (phospholipase A2 group IVD)
- PLIN3 (perilipin 3)
- PNLIPRP3 (pancreatic lipase related protein 3)
- PORCN (porcupine O-acyltransferase)
- PPL (periplakin)
- PRSS22 (serine protease 22)
- PTK6 (protein tyrosine kinase 6)
- RAET1E (retinoic acid early transcript 1E)
- RBM10 (RNA binding motif protein 10)
- RMND5A (required for meiotic nuclear division 5 homolog A)
- RNF169 (ring finger protein 169)
- RNF208 (ring finger protein 208)
- RNF222 (ring finger protein 222)
- RNF224 (ring finger protein 224)
- RNF225 (ring finger protein 225)
- RPTN (repetin)
- S100A7 (S100 calcium binding protein A7)
- SBSN (suprabasin)
- SCEL (sciellin)
- SDR16C5 (short chain dehydrogenase/reductase family 16C member 5)
- SDR9C7 (short chain dehydrogenase/reductase family 9C member 7)
- SERPINB13 (serpin family B member 13)
- SFT2D2 (SFT2 domain containing 2)
- SLC61A1 (solute carrier family 61 member 1)
- SLK (STE20 like kinase)
- SLURP2 (secreted LY6/PLAUR domain containing 2)
- SPINK5 (serine peptidase inhibitor Kazal type 5)
- SPINK6 (serine peptidase inhibitor Kazal type 6)
- SPNS2 (SPNS lysolipid transporter 2, sphingosine-1-phosphate)
- SPRR2A (small proline rich protein 2A)
- SPRR2B (small proline rich protein 2B)
- SPRR2D (small proline rich protein 2D)
- SPRR2E (small proline rich protein 2E)
- SPRR2F (small proline rich protein 2F)
- SPRR2G (small proline rich protein 2G)
- STRN (striatin)
- TBL3 (transducin beta like 3)
- TECR (trans-2,3-enoyl-CoA reductase)
- TGM1 (transglutaminase 1)
- TGM3 (transglutaminase 3)
- TGM5 (transglutaminase 5)
- TGM6 (transglutaminase 6)
- TGM7 (transglutaminase 7)
- THEM5 (thioesterase superfamily member 5)
- TM7SF2 (transmembrane 7 superfamily member 2)
- TMEM154 (transmembrane protein 154)
- TMOD3 (tropomodulin 3)
- TMPRSS11D (transmembrane serine protease 11D)
- TMPRSS11E (transmembrane serine protease 11E)
- TMPRSS11F (transmembrane serine protease 11F)
- TMPRSS13 (transmembrane serine protease 13)
- TP53INP2 (tumor protein p53 inducible nuclear protein 2)
- TTC9 (tetratricopeptide repeat domain 9)
- UPK3B (uroplakin 3B)
- VSIG10L (V-set and immunoglobulin domain containing 10 like)
- WFDC12 (WAP four-disulfide core domain 12)
- ZBED2 (zinc finger BED-type containing 2)
- ZNF416 (zinc finger protein 416)
- ZNF426 (zinc finger protein 426)
- ZNF681 (zinc finger protein 681)
